Transcription factor: ETV5 (ETS variant transcription factor 5)
Species: Homo sapiens
Database: ChEA3 tissue library, cervix
Content: genes co-expressed with the factor in samples of this tissue

Co-expressed genes (300):
CT45A10, GDF6, FBXO7, PANX1, COPB1, GPBP1L1, AC073621.2, H2BC27P, MAPK1, CRLS1, BCL2L13, RP11-101E3.5, ETV4, RASGEF1A, IDE, KLHL11, SPAST, RERG, AKAP10, ATL2, WDR43, SSX2IP, CTNNB1, ABHD17B, MAN1A2,
ENSAP2, TAF5, COPRS, IPPK, XRCC6, RRAS2, LRRC1, YARS2, NUP43, SLC71A1, PANK3, MAP2K4, MID2, SERTAD4, TENT5C, CT45A3, PRPSAP2, RETREG3, SMIM13, COPB2, SIRT4, CHUK, GTF2H2C_2, SNX25, SUPV3L1,
NECAP1, RABEP1, NUP133, PPFIBP1, TMEM131L, RP5-850E9.3, SFMBT1, SLC25A12, GAGE12H, CNST, PDIK1L, MAP4K3, ZFYVE9, DNAJC6, MAGEF1, XAGE2, PRKD3, NANOGP6, POLR2B, ATG16L1, PMS2P4, INTS13, RMND5A, TGIF2-RAB5IF, DRG1,
CRKL, EPB41L4B, SINHCAF, MTF2, MFN1, TRUB1, PLCL2, ENTPD7, ENAH, POTEF, LRP6, CRY1, SQLE, ZZZ3, ELOVL2, PDCD2, BUB1, NAE1, SRRD, PEX5, GAGE1, PLEKHA8, FHIP2A, RPL22L1, MAP3K2,
RHEBL1, CDKL4, ZNF148, ZNF680, UNC13A, PDE9A, SAMD8, LDHB, USP32, PTK2, SLC4A7, H1-6, ZSWIM3, WAPL, MINDY3, CAAP1, SYDE2, IPO11, UBE3C, TBC1D12, FMNL2, RYK, RP11-132J14.3, RARS1, NF2,
CEP97, HSF2, PPP1R3D, KLHDC2, SDR16C5, HACL1, THOC5, NIPA1, SLC30A6, SNX4, SELENOM, CIB2, EFCAB7, PMS2P7, SPRY2, B3GLCT, WDR47, CDK17, PTS, ABCG2, RNF139, AP1G1, PTPN4, MXRA7, KCTD2,
GAGE2A, EIF4A1, RP11-384B12.3, RP4-635A23.3, TAS2R43, METTL4, HNRNPLL, CPNE8, KLHL23, PKN2, SS18, PRPF40A, WDCP, PTPDC1, YRDC, TBL1XR1, NRBP1, OPA1, SLC39A10, DNM1L, RP11-673D15.8, PLK2, LRRC40, GAGE13, CCDC117,
LRIG3, ALPK2, SPRY4, DIP2B, RTCB, ANKRD13C, RP13-492C18.2, ZNF572, NUP58, SLC35F5, NAA35, SIPA1L2, KDM5B, MTMR3, ARHGAP19, C19orf12, ASB7, RPL4P6, BLTP2, RAB34, PCOLCE2, TMEM245, GDAP1, HMGN4, GUCD1,
GJA3, TBCEL, MID1, RDH14, ENDOD1, BCL6B, EIF4G2, FDFT1, SBNO1, SUCLA2P3, WDR33, LGALSL, METTL8P1, WDSUB1, USP28, FEM1B, RHOT1, STIM1, XBP1, JAK1, SOHLH2, RP3-405J10.5, CCNJP2, UGT2B26P, TMEM65,
ZYG11B, UBR2, RANBP2, CNTNAP4, ARFGEF2, AAGAB, FYN, COL6A5, PHTF1, MTA3, STOM, CRMP1, EML4, NUDCD1, SH2D7, KLHL15, SRRM3, ZMYM1, RP11-384B12.2, AFDN, KRT10-AS1, RAB3GAP2, NIPA2, PARD3, MTFR1,
PPM1H, VMA21, AC091492.2, XPO1, NOL11, CDON, DDX20, PREPL, CDC37L1, TASOR2, UROD, UBASH3B, TEX56P, UST, MPP7, MYSM1, ARHGAP5, TMEM39A, ZMAT3, PPFIBP2, PACSIN2, CEP120, CRYGN, DCAF6, ISCU,
ANKRA2, NAPSA, ERCC3, WWC2, CSDE1, CCSAP, MTMR4, MIB1, SPRED1, RPN1, SYBU, GLMN, ANKRD27, PIK3R4, IWS1, ARL5A, FAM185BP, NBAS, NCKAP1, ACAD11, MGARP, TXNRD3, DHX8, PTGES3L-AARSD1, PCGF6
